# Rhabdomyosarcoma

Organism: Homo sapiens
Source: Comparative Toxicogenomics Database

Marker or mechanism genes (7):
- IGF2 (insulin like growth factor 2): PMID 7981680
- PTMA (prothymosin alpha): PMID 16669873
- VEGFA (vascular endothelial growth factor A): PMID 16116481
- TIMM10 (translocase of inner mitochondrial membrane 10): PMID 16669873
- CNR1 (cannabinoid receptor 1): PMID 19509271
- PMS2 (PMS1 homolog 2, mismatch repair system component): PMID 19293170
- PTCH1 (patched 1): PMID 19155313

Identifier: MESH:D012208
